Disease: kidney disease
Species: Rattus norvegicus
Database: Alliance of Genome Resources disease annotations
Description: A urinary system disease that is located in the kidney.
Identifier: DOID:557
Synonyms: impaired renal function disease; kidney diseases; KIDNEY DISORDER; KIDNEY DYSFUNCTION; nephropathy; renal disease
Parent terms: is a urinary system disease
Child terms with annotated genes: polyomavirus-associated nephropathy (1); renal fibrosis (99); autosomal dominant tubulointerstitial kidney disease (6); glycogen storage disease X (1); obstructive nephropathy (3); renal hypoplasia (2); congenital anomalies of the kidney and urinary tract (11); multinucleated neurons, anhydramnios, renal dysplasia, cerebellar hypoplasia and hydranencephaly (1); kidney cortex disease (1); hypophosphatemic nephrolithiasis/osteoporosis (5); immunoglobulin light chain amyloidosis (4); autoimmune interstitial lung, joint, and kidney disease (2); neurodevelopmental disorder with microcephaly, cataracts, and renal abnormalities (1); Joubert syndrome 5 (1); Joubert syndrome 6 (1); Joubert syndrome 9 (1); renal hypertension (71); kidney failure (397); nephritis (289); hydronephrosis (12); Hantavirus hemorrhagic fever with renal syndrome (11); nephrosclerosis (6); granulomatosis with polyangiitis (10); nephrogenic diabetes insipidus (11); secondary hyperparathyroidism of renal origin (1); nephrocalcinosis (9); renal osteodystrophy (1); renal agenesis (5); renal artery disease (5); pyelitis (16); renal artery obstruction (3); cystic kidney disease (139); anuria (1); renal tubular transport disease (85); proteinuria (239); nephrolithiasis (39); Glomerular Diseases (251); Kidney Neoplasms (289); Hyperoxaluria (3); Zellweger syndrome (19); diabetes insipidus (22); renal tuberculosis (1); Goodpasture syndrome (44)
Further genes annotated only to more specific terms: 883
Evidence codes: IAGP association of genotype and phenotype; IDA direct assay; IEA electronic annotation; IEP expression pattern; IMP mutant phenotype

Associated genes (385):
- Abcc3: marker, IEP PMID:17855625
- Ace: implicated via orthology, IEA based on ACE (Hsa) | implicated, IMP PMID:19301230; IDA PMID:23803175; IMP PMID:8995730
- Ace2: implicated via orthology, IEA based on ACE2 (Hsa)
- Actn1: marker via orthology, IEA based on ACTN1 (Hsa)
- Acvr1: marker, IEP PMID:11675415
- Adipoq: marker via orthology, IEA based on ADIPOQ (Hsa)
- Adora1: implicated, IMP PMID:19552053
- Adra2b: implicated via orthology, IEA based on ADRA2B (Hsa)
- Adrb2: implicated, IMP PMID:20349426
- Adrb3: implicated via orthology, IEA based on ADRB3 (Hsa)
- Ager: implicated via orthology, IEA based on AGER (Hsa) | implicated, IDA PMID:21856399 | marker, IEP PMID:19142024; IEP PMID:34018383
- Agt: implicated via orthology, IEA based on AGT (Hsa)
- Agtr1a: implicated, IMP PMID:12172324 | implicated via orthology, IEA based on AGTR1 (Hsa)
- Agtr1b: implicated via orthology, IEA based on AGTR1 (Hsa)
- Agtr2: marker, IEP PMID:18565281
- Agxt: implicated via orthology, IEA based on AGXT (Hsa)
- Ahr: implicated, IMP PMID:32112355
- Ahsg: marker via orthology, IEA based on AHSG (Hsa)
- Akr1b1: marker via orthology, IEA based on AKR1B1 (Hsa) | implicated via orthology, IEA based on AKR1B1 (Hsa)
- Akr1b1-ps1: implicated via orthology, IEA based on AKR1B1 (Hsa) | marker via orthology, IEA based on AKR1B1 (Hsa)
- Akr1b1-ps2: implicated via orthology, IEA based on AKR1B1 (Hsa) | marker via orthology, IEA based on AKR1B1 (Hsa)
- Akr1b1-ps3: implicated via orthology, IEA based on AKR1B1 (Hsa) | marker via orthology, IEA based on AKR1B1 (Hsa)
- Akt1 (AKT serine/threonine kinase 1): marker via orthology, IEA based on AKT1 (Hsa)
- Alb: marker via orthology, IEA based on ALB (Hsa) | marker, IEP PMID:19397971; IEP PMID:19424163; IEP PMID:21441310
- Alox5: marker, IEP PMID:28502039
- Alox5ap: implicated via orthology, IEA based on ALOX5AP (Hsa) | marker, IEP PMID:28502039
- Amn: implicated via orthology, IEA based on Amnionless (Dme)
- Apaf1: implicated, IMP PMID:25330150
- Apoa1: marker via orthology, IEA based on APOA1 (Hsa)
- Apoa2: marker via orthology, IEA based on APOA2 (Hsa)
- Apob: marker via orthology, IEA based on APOB (Hsa)
- Apoc1: marker via orthology, IEA based on APOC1 (Hsa)
- Apoc3: implicated via orthology, IEA based on APOC3 (Hsa)
- Apoe: implicated via orthology, IEA based on APOE (Hsa)
- Apoh: marker via orthology, IEA based on APOH (Hsa)
- Apol2: implicated via orthology, IEA based on apol1 (Dre)
- Apol7al1: implicated via orthology, IEA based on apol1 (Dre)
- Apol7bl1: implicated via orthology, IEA based on apol1 (Dre)
- Apol9a: implicated via orthology, IEA based on apol1 (Dre)
- Apold1 (apolipoprotein L domain containing 1): implicated via orthology, IEA based on apol1 (Dre)
- Aqp2: marker via orthology, IEA based on AQP2 (Hsa)
- Arid1b: marker via orthology, IEA based on ARID1B (Hsa)
- Atp5f1b: implicated, IDA PMID:22591908
- Azin1: marker, IEP PMID:26751697
- Bdnf (brain-derived neurotrophic factor): implicated, IMP PMID:20557422
- Becn1: marker, IEP PMID:21866636
- Bglap: marker via orthology, IEA based on BGLAP (Hsa)
- Birc5: marker via orthology, IEA based on BIRC5 (Hsa)
- Bmp7 (bone morphogenetic protein 7): marker, IEP PMID:16549155; IEP PMID:17437042
- C3: marker, IEP PMID:25662584
- C5: marker, IEP PMID:25662584
- Cacna1g: marker, IEP PMID:37244046
- Cacna1s: marker, IEP PMID:37244046
- Camk2a: marker, IEP PMID:37244046
- Capn10: marker, IEP PMID:22012129
- Casp12 (caspase 12): marker, IEP PMID:19301230
- Casp3: marker, IEP PMID:29257007; IEP PMID:19601660; IEP PMID:28456626; 1 more
- Casp7 (caspase 7): marker, IEP PMID:28456626
- Casp8 (caspase 8): marker, IEP PMID:29257007; IEP PMID:28456626; IEP PMID:29606028
- Casp9: marker, IEP PMID:29257007; IEP PMID:29606028; IEP PMID:30038056
- Cat: marker, IEP PMID:21686137 | implicated, IMP PMID:20299359; IDA PMID:21525431
- Cav1: marker via orthology, IEA based on CAV1 (Hsa)
- Ccl11: marker via orthology, IEA based on CCL11 (Hsa)
- Ccl12: marker via orthology, IEA based on CCL2 (Hsa)
- Ccl2 (C-C motif chemokine ligand 2): marker, IEP PMID:18031723; IEP PMID:19369290 | implicated, IMP PMID:15882261 | marker via orthology, IEA based on CCL2 (Hsa)
- Ccl20: marker, IEP PMID:17664181
- Ccl5: marker, IEP PMID:16284884 | implicated, IMP PMID:15882261 | implicated via orthology, IEA based on CCL5 (Hsa) | marker via orthology, IEA based on CCL5 (Hsa)
- Ccn2: marker, IEP PMID:19065061; IEP PMID:19895808; IEP PMID:34018383
- Ccne1: marker, IEP PMID:17825795
- Ccr2: implicated via orthology, IEA based on CCR2 (Hsa)
- Ccr5: implicated via orthology, IEA based on CCR5 (Hsa)
- Cd247: implicated, IMP PMID:36548630; IMP (Cd247<em9Mcwi>) PMID:36548630
- Cd36: marker, IEP PMID:15737001
- Cd38: implicated via orthology, IEA based on CD38 (Hsa) | implicated, IMP PMID:19073639
- Cd40lg: marker via orthology, IEA based on CD40LG (Hsa)
- Cdc42: implicated via orthology, IEA based on Cdc42 (Dme)
- Cdkn1b: marker, IEP PMID:15698433; IEP PMID:16805985
- Cdkn2a: implicated via orthology, IEA based on CDKN2A (Hsa)
- Cdkn2b: implicated via orthology, IEA based on CDKN2A (Hsa)
- Cep290: implicated via orthology, IEA based on CEP290 (Hsa)
- Cfh: implicated via orthology, IEA based on CFH (Hsa)
- Cfl1: marker, IEP PMID:24726496
- Chek2: marker, IEP PMID:22411272
- Clu: marker, IEP PMID:18949565
- Cndp1: implicated via orthology, IEA based on CNDP1 (Hsa)
- Col1a1: marker, IEP PMID:22903132
- Col1a2: marker via orthology, IEA based on COL1A2 (Hsa)
- Col4a1: implicated via orthology, IEA based on Col4a1 (Mmu)
- Col6a3: marker via orthology, IEA based on COL6A3 (Hsa)
- Cpb2 (carboxypeptidase B2): marker via orthology, IEA based on CPB2 (Hsa) | implicated via orthology, IEA based on CPB2 (Hsa)
- Creb1: marker, IEP PMID:15862029
- Crp (C-reactive protein): implicated via orthology, IEA based on CRP (Hsa) | marker via orthology, IEA based on CRP (Hsa)
- Csf1r: marker, IEP PMID:32141565
- Cst3: marker via orthology, IEA based on CST3 (Hsa) | marker, IEP PMID:18946178
- Ctla4: implicated via orthology, IEA based on CTLA4 (Hsa) | marker via orthology, IEA based on CTLA4 (Hsa)
- Cubn (cubilin): implicated via orthology, IEA based on Cubn (Dme) | marker, IEP PMID:17037740
- Cxcl10 (C-X-C motif chemokine ligand 10): marker via orthology, IEA based on CXCL10 (Hsa)
- Cyba: implicated via orthology, IEA based on CYBA (Hsa)
- Cygb: marker, IEP PMID:14647402
- Cyp11b3: implicated via orthology, IEA based on CYP11B2 (Hsa)
- Cyp19a1: implicated, IMP PMID:22301628
- Cyp24a1: marker, IEP PMID:37244046
- Cyp27b1: marker, IEP PMID:37244046
- Cyp2j16: implicated via orthology, IEA based on CYP2J2 (Hsa)
- Cyp2j3: implicated via orthology, IEA based on CYP2J2 (Hsa)
- Cyp2j4: implicated via orthology, IEA based on CYP2J2 (Hsa)
- Dcn: marker via orthology, IEA based on DCN (Hsa)
- Dkk1: implicated, IMP PMID:20019166
- Dlg1: implicated via orthology, IEA based on dlg1 (Dme)
- Dlg2: implicated via orthology, IEA based on dlg1 (Dme)
- Dlg3 (discs large MAGUK scaffold protein 3): implicated via orthology, IEA based on dlg1 (Dme)
- Dlg4: implicated via orthology, IEA based on dlg1 (Dme)
- Edn1: marker via orthology, IEA based on EDN1 (Hsa)
- Ednra: implicated, IMP PMID:21191784
- Egf: marker via orthology, IEA based on EGF (Hsa)
- Eng: marker via orthology, IEA based on ENG (Hsa)
- Eno2: marker via orthology, IEA based on ENO2 (Hsa)
- Enpp1: implicated via orthology, IEA based on ENPP1 (Hsa)
- Ep300: marker, IEP PMID:19268536 | implicated, IDA PMID:19268536
- Epas1: implicated, IDA PMID:17967803 | marker, IEP PMID:17914354
- Epo: implicated via orthology, IEA based on EPO (Hsa)
- Erbb2: implicated via orthology, IEA based on ERBB2 (Hsa)
- Errfi1: marker, IEP PMID:10749885
- Esr1: implicated via orthology, IEA based on ESR1 (Hsa) | marker, IEP PMID:16464734
- Exoc3l2: implicated via orthology, IEA based on EXOC3L2 (Hsa)
- F2: marker via orthology, IEA based on F2 (Hsa)
- F3: marker via orthology, IEA based on F3 (Hsa)
- F7: marker via orthology, IEA based on F7 (Hsa)
- Fabp2 (fatty acid binding protein 2): implicated via orthology, IEA based on FABP2 (Hsa)
- Fas: marker via orthology, IEA based on FAS (Hsa) | marker, IEP PMID:12861046
- Faslg: marker via orthology, IEA based on FASLG (Hsa)
- Fgf2: marker via orthology, IEA based on FGF2 (Hsa)
- Fgf21: marker via orthology, IEA based on FGF21 (Hsa)
- Fgf23: marker, IEP PMID:23967103
- Flt1: marker via orthology, IEA based on FLT1 (Hsa)
- Fmod: marker via orthology, IEA based on FMOD (Hsa)
- Fn1: marker via orthology, IEA based on FN1 (Hsa) | marker, IEP PMID:22736507
- Frem1: implicated via orthology, IEA based on FREM1 (Hsa)
- Fto (FTO, alpha-ketoglutarate dependent dioxygenase): implicated via orthology, IEA based on FTO (Hsa)
- Fuca1: marker via orthology, IEA based on FUCA1 (Hsa)
- G6pd: marker, IEP PMID:22549094; IEP PMID:21987533
- Gatm: implicated, IMP PMID:15462098 | marker, IEP PMID:14254587
- Gba3 (glucosylceramidase beta 3): implicated via orthology, IEA based on klo-1 (Cel), klo-2 (Cel)
- Gc: marker, IEP PMID:37244046
- Gfpt1: marker via orthology, IEA based on GFPT1 (Hsa)
- Gfpt2 (glutamine-fructose-6-phosphate transaminase 2): implicated via orthology, IEA based on GFPT2 (Hsa)
- Ghr: marker, IEP PMID:10990443 | implicated, IMP PMID:15066219
- Gipr (gastric inhibitory polypeptide receptor): implicated via orthology, IEA based on GIPR (Hsa)
- Glo1: implicated via orthology, IEA based on GLO1 (Hsa)
- Gpx1: implicated via orthology, IEA based on GPX1 (Hsa) | marker, IEP PMID:32592386
- Gpx3: marker, IEP PMID:22115772; IEP PMID:23662110; IEP PMID:27412471; 1 more | marker via orthology, IEA based on GPX3 (Hsa)
- Grk2: marker, IEP PMID:23196710
- Grk3: marker, IEP PMID:23196710
- Grk4: marker, IEP PMID:23196710
- Grk6: marker, IEP PMID:23196710
- Gsk3b: implicated, IMP PMID:26888388
- Gsr (glutathione-disulfide reductase): marker, IEP PMID:24947049 | marker via orthology, IEA based on GSR (Hsa)
- Gstm1: implicated via orthology, IEA based on GSTM1 (Hsa)
- Gstm2: implicated via orthology, IEA based on GSTM1 (Hsa)
- Gstt1: implicated via orthology, IEA based on GSTT1 (Hsa)
- H2-m10.6l: marker via orthology, IEA based on HLA-B (Hsa)
- Has2: marker, IEP PMID:18441392
- Havcr1 (hepatitis A virus cellular receptor 1): marker, IEP PMID:22997966; IEP PMID:37244046 | marker via orthology, IEA based on HAVCR1 (Hsa)
- Havcr1l1: marker via orthology, IEA based on HAVCR1 (Hsa)
- Havcr1l2: marker via orthology, IEA based on HAVCR1 (Hsa)
- Hdac2: marker via orthology, IEA based on HDAC2 (Hsa) | marker, IEP PMID:24717296
- Hdac4: marker via orthology, IEA based on HDAC4 (Hsa) | implicated, IMP PMID:24717296 | marker, IEP PMID:24717296
- Hdac5: marker via orthology, IEA based on HDAC5 (Hsa) | marker, IEP PMID:24717296
- Hfe: implicated via orthology, IEA based on HFE (Hsa)
- Hgf: implicated via orthology, IEA based on HGF (Hsa)
- Hif1a: implicated, IDA PMID:17967803 | marker, IEP PMID:17914354
- Hmox1: marker, IEP PMID:21849637
- Hnf1a: marker, IEP PMID:18443232
- Hnf1b: implicated via orthology, IEA based on HNF1B (Hsa)
- Hnf4a: marker, IEP PMID:18184923
- Hp: marker via orthology, IEA based on HP (Hsa)
- Hsc70-ps1: marker via orthology, IEA based on HSPA8 (Hsa)
- Hsd11b1: implicated via orthology, IEA based on HSD11B1 (Hsa)
- Hspa1a (heat shock protein family A (Hsp70) member 1A): implicated via orthology, IEA based on HSPA1A (Hsa)
- Hspa1b: implicated via orthology, IEA based on HSPA1B (Hsa)
- Hspa5: marker, IEP PMID:19301230
- Hspa8: marker via orthology, IEA based on HSPA8 (Hsa)
- Hspa8-ps23: marker via orthology, IEA based on HSPA8 (Hsa)
- Hspb1: marker via orthology, IEA based on HSPB1 (Hsa) | marker, IEP PMID:21931298
- Htr2a: implicated via orthology, IEA based on HTR2A (Hsa) | implicated, IMP PMID:18175064
- Icam1: marker via orthology, IEA based on ICAM1 (Hsa) | implicated, IDA PMID:19246972
- Ift56: implicated via orthology, IEA based on IFT56 (Hsa)
- Igf1: marker, IEP PMID:10444029 | marker via orthology, IEA based on IGF1 (Hsa)
- Igf1r: marker, IEP PMID:19008912
- Igf2: marker, IEP PMID:8764603; IEP PMID:9336345 | implicated via orthology, IEA based on IGF2 (Hsa)
- Igfbp1 (insulin-like growth factor binding protein 1): implicated via orthology, IEA based on IGFBP1 (Hsa)
- Il10: implicated via orthology, IEA based on IL10 (Hsa)
- Il1b: implicated, IDA PMID:19769609
- Il1rn: implicated via orthology, IEA based on IL1RN (Hsa)
- Il6: implicated via orthology, IEA based on IL6 (Hsa) | implicated, IDA PMID:19052104
- Ins2: implicated, IDA PMID:22068113
- Irs2: marker via orthology, IEA based on IRS2 (Hsa)
- Itga2 (integrin subunit alpha 2): implicated via orthology, IEA based on ITGA2 (Hsa)
- Itgb2: marker via orthology, IEA based on ITGB2 (Hsa)
- Itpr1: marker, IEP PMID:37244046
- Jak2: implicated, IDA PMID:22745068
- Keap1: implicated, IDA PMID:21439372
- Kirrel1: implicated via orthology, IEA based on kirre (Dme)
- Kirrel2: implicated via orthology, IEA based on kirre (Dme)
- Kirrel3: implicated via orthology, IEA based on kirre (Dme)
- Kl: implicated via orthology, IEA based on klo-1 (Cel), klo-2 (Cel) | marker, IEP PMID:24136780
- Klb: implicated via orthology, IEA based on klo-1 (Cel), klo-2 (Cel)
- Klk1: implicated via orthology, IEA based on KLK1 (Hsa)
- Klk1b3: implicated via orthology, IEA based on KLK1 (Hsa)
- Klk1c10: implicated via orthology, IEA based on KLK1 (Hsa)
- Klk1c12: implicated via orthology, IEA based on KLK1 (Hsa)
- Klk1c2: implicated via orthology, IEA based on KLK1 (Hsa)
- Klk1c3: implicated via orthology, IEA based on KLK1 (Hsa)
- Klk1c4: implicated via orthology, IEA based on KLK1 (Hsa)
- Klk1c6: implicated via orthology, IEA based on KLK1 (Hsa)
- Klk1c8: implicated via orthology, IEA based on KLK1 (Hsa)
- Klk1c9: implicated via orthology, IEA based on KLK1 (Hsa)
- Klkb1: marker via orthology, IEA based on KLKB1 (Hsa)
- Kng1: implicated via orthology, IEA based on KNG1 (Hsa)
- Kng2l1: implicated via orthology, IEA based on KNG1 (Hsa)
- Kras (KRAS proto-oncogene, GTPase): implicated, IDA PMID:9020896
- Lamb2: marker, IEP PMID:19864299
- Lck: implicated via orthology, IEA based on Src64B (Dme)
- Lcn2: marker, IEP PMID:22997966 | marker via orthology, IEA based on LCN2 (Hsa)
- Lct: implicated via orthology, IEA based on klo-1 (Cel), klo-2 (Cel)
- Lctl: implicated via orthology, IEA based on klo-1 (Cel), klo-2 (Cel)
- Lepr: implicated, IAGP PMID:28746409
- Lipc: implicated via orthology, IEA based on LIPC (Hsa)
- Lmna: implicated via orthology, IEA based on LMNA (Hsa)
- Lnpep: marker via orthology, IEA based on LNPEP (Hsa)
- LOC102554637: marker via orthology, IEA based on PRSS1 (Hsa), PRSS2 (Hsa)
- LOC120093819: implicated via orthology, IEA based on apol1 (Dre)
- Lpl: implicated via orthology, IEA based on LPL (Hsa)
- Lta: implicated via orthology, IEA based on LTA (Hsa)
- Ltc4s (leukotriene C4 synthase): marker, IEP PMID:28502039
- Mapk1: marker via orthology, IEA based on MAPK1 (Hsa)
- Met: implicated via orthology, IEA based on MET (Hsa)
- Mfn2: implicated, IMP PMID:27997345 | marker, IEP PMID:26123583
- Mif: marker, IEP PMID:9158105
- Mir21: marker, IEP PMID:30847937
- Mki67: marker, IEP PMID:22017545
- Mllt3: marker, IEP PMID:23077601
- Mlxipl: marker, IEP PMID:28851937
- Mmp1: implicated via orthology, IEA based on MMP1 (Hsa)
- Mmp12: implicated via orthology, IEA based on MMP12 (Hsa)
- Mmp1b: implicated via orthology, IEA based on MMP1 (Hsa)
- Mmp2: implicated, IMP PMID:37643020; IMP (Mmp2<em2Mcwi>) PMID:37643020 | marker, IEP PMID:23384615
- Mmp3 (matrix metallopeptidase 3): marker via orthology, IEA based on MMP3 (Hsa)
- Mmp9: implicated via orthology, IEA based on MMP9 (Hsa) | marker, IEP PMID:17392157; IEP PMID:23384615
- mt-Atp6: implicated via orthology, IEA based on ATP6 (Sce)
- Mthfr: implicated via orthology, IEA based on MTHFR (Hsa)
- Mtor: implicated via orthology, IEA based on MTOR (Hsa) | implicated, IDA PMID:23827786
- Mtrr: implicated via orthology, IEA based on MTRR (Hsa)
- Myh9: implicated via orthology, IEA based on myh9a (Dre) | marker via orthology, IEA based on MYH9 (Hsa)
- Nat1: implicated via orthology, IEA based on NAT2 (Hsa)
- Nat2: implicated via orthology, IEA based on NAT2 (Hsa)
- Nat3: implicated via orthology, IEA based on NAT2 (Hsa)
- Ndufs3: marker, IEP PMID:22591908; IEP PMID:22903132
- Nfatc1: marker, IEP PMID:23535151; IEP PMID:26481166
- Nfe2l2: implicated, IDA PMID:21439372 | marker, IEP PMID:23064900
- Nos1: implicated, IMP PMID:10966937; IDA PMID:23548923
- Nos2: marker, IEP PMID:37244046
- Nos3: implicated via orthology, IEA based on NOS3 (Hsa) | marker, IEP PMID:29336891
- Notch4: marker via orthology, IEA based on NOTCH4 (Hsa) | marker, IEP PMID:20706108
- Nox4: marker, IEP PMID:17511984 | implicated, IMP PMID:16135519
- Nphs1: implicated via orthology, IEA based on sns (Dme) | marker, IEP PMID:17624267
- Nppa: implicated via orthology, IEA based on NPPA (Hsa) | marker via orthology, IEA based on NPPA (Hsa) | marker, IEP PMID:10381153
- Nppb: marker via orthology, IEA based on NPPB (Hsa)
- Nqo1: marker, IEP PMID:21457706
- Ntrk2 (neurotrophic receptor tyrosine kinase 2): implicated, IMP PMID:20557422
- Pals1: implicated via orthology, IEA based on sdt (Dme)
- Pax2 (paired box 2): marker, IEP PMID:15149326
- Pdgfa: marker via orthology, IEA based on PDGFA (Hsa)
- Pdgfb: marker via orthology, IEA based on PDGFB (Hsa)
- Pdgfra: marker via orthology, IEA based on PDGFRA (Hsa)
- Pdgfrb: marker via orthology, IEA based on PDGFRB (Hsa)
- Pecam1: marker via orthology, IEA based on PECAM1 (Hsa)
- Pgf: marker via orthology, IEA based on PGF (Hsa)
- Plat: marker via orthology, IEA based on PLAT (Hsa)
- Plau: marker, IEP PMID:15322501 | marker via orthology, IEA based on PLAU (Hsa)
- Pon1: implicated via orthology, IEA based on PON1 (Hsa)
- Pon2: implicated via orthology, IEA based on PON2 (Hsa)
- Pparg: implicated, IMP PMID:18388116
- Ppargc1a: implicated via orthology, IEA based on PPARGC1A (Hsa)
- Ppp3ca: marker, IEP PMID:27009276
- Prkcb: marker via orthology, IEA based on PRKCB (Hsa) | implicated, IDA PMID:12540629
- Prmt1: marker, IEP PMID:23159951
- Pros1: marker via orthology, IEA based on PROS1 (Hsa) | marker, IEP PMID:29511111
- Prss1: marker via orthology, IEA based on PRSS1 (Hsa)
- Prss2: marker via orthology, IEA based on PRSS1 (Hsa), PRSS2 (Hsa)
- Prss2l1: marker via orthology, IEA based on PRSS1 (Hsa), PRSS2 (Hsa)
- Prss3: marker via orthology, IEA based on PRSS1 (Hsa), PRSS2 (Hsa)
- Pten: marker, IEP PMID:16804083
- Ptgs2: implicated, IMP PMID:17112505; IMP PMID:21441310
- Pth: implicated via orthology, IEA based on PTH (Hsa)
- Rab5a: implicated via orthology, IEA based on Rab5 (Dme)
- Rab5al1: implicated via orthology, IEA based on Rab5 (Dme)
- Rab5b: implicated via orthology, IEA based on Rab5 (Dme)
- Rab5c: implicated via orthology, IEA based on Rab5 (Dme)
- Rac1: implicated via orthology, IEA based on Rac1 (Dme)
- Rac2: implicated via orthology, IEA based on Rac1 (Dme)
- Ramp2: marker, IEP PMID:10733909
- Rap1a: marker, IEP PMID:23091645
- Rbp4: marker via orthology, IEA based on RBP4 (Hsa)
- Relb: implicated, IDA PMID:22017545
- Ren: implicated via orthology, IEA based on REN (Hsa) | implicated, IDA PMID:15489960
- Retn: marker via orthology, IEA based on RETN (Hsa)
- Rhoa: marker via orthology, IEA based on RHOA (Hsa)
- Robo1: implicated via orthology, IEA based on ROBO1 (Hsa)
- RT1-A1 (RT1 class Ia, locus A1): marker via orthology, IEA based on HLA-B (Hsa)
- RT1-A2: marker via orthology, IEA based on HLA-B (Hsa)
- RT1-CE1: marker via orthology, IEA based on HLA-B (Hsa)
- RT1-CE11: marker via orthology, IEA based on HLA-B (Hsa)
- RT1-CE14: marker via orthology, IEA based on HLA-B (Hsa)
- RT1-CE16: marker via orthology, IEA based on HLA-B (Hsa)
- RT1-CE2: marker via orthology, IEA based on HLA-B (Hsa)
- RT1-Da: marker via orthology, IEA based on HLA-DRA (Hsa)
- RT1-DMa: marker via orthology, IEA based on HLA-DMA (Hsa)
- RT1-DMb: marker via orthology, IEA based on HLA-DMB (Hsa)
- RT1-Hb-ps1: marker via orthology, IEA based on HLA-DPB1 (Hsa)
- RT1-M10-ps4: marker via orthology, IEA based on HLA-B (Hsa)
- RT1-M2: marker via orthology, IEA based on HLA-B (Hsa)
- RT1-S3: marker via orthology, IEA based on HLA-B (Hsa)
- Runx2: marker, IEP PMID:26122267
- Ryr1: marker, IEP PMID:37244046
- S100a1: marker, IEP PMID:37244046
- S100b: marker, IEP PMID:37244046
- Selp: marker via orthology, IEA based on SELP (Hsa) | marker, IEP PMID:18471420
- Serpinb7: implicated via orthology, IEA based on SERPINB7 (Hsa)
- Serpine1: marker, IEP PMID:15322501; IEP PMID:8995730 | marker via orthology, IEA based on SERPINE1 (Hsa) | implicated, IDA PMID:26712211
- Serpinf1: marker via orthology, IEA based on SERPINF1 (Hsa) | marker, IEP PMID:15616035
- Slc2a1: implicated via orthology, IEA based on SLC2A1 (Hsa) | marker, IEP PMID:22707888
- Smad6: marker, IEP PMID:17437042
- Socs1: implicated, IDA PMID:31599432
- Sod1: implicated via orthology, IEA based on SOD1 (Hsa)
- Sod2: implicated via orthology, IEA based on SOD2 (Hsa)
- Sparc: marker, IEP PMID:8569083
- Spp1 (secreted phosphoprotein 1): implicated, IDA PMID:12032186
- Srebf1: marker, IEP PMID:15944339; IEP PMID:18613221 | implicated via orthology, IEA based on SREBF1 (Hsa)
- Srebf2: marker, IEP PMID:15944339
- Stat3: implicated, IDA PMID:22745068
- Stom: implicated via orthology, IEA based on Mec2 (Dme)
- Tcf7l2 (transcription factor 7 like 2): implicated via orthology, IEA based on TCF7L2 (Hsa)
- Tf: implicated, IDA PMID:23468095
- Tgfb1: marker, IEP PMID:24074026; IEP PMID:37244046
- Tgfbi: marker, IEP PMID:16308546; IEP PMID:12911551
- Tgfbr1: marker, IEP PMID:18198643
- Tgfbr2: marker, IEP PMID:16980036
- Tgif1: marker, IEP PMID:15153551
- Timd2: marker via orthology, IEA based on HAVCR1 (Hsa)
- Timp2: marker, IEP PMID:17491697
- Timp3: implicated via orthology, IEA based on TIMP3 (Hsa)
- Tlr2 (toll-like receptor 2): marker, IEP PMID:20628242; IEP PMID:24739281
- Tnf: marker, IEP PMID:12969138; IEP PMID:21441310 | implicated, IDA PMID:16336586 | marker via orthology, IEA based on TNF (Hsa)
- Tnfrsf10b: marker via orthology, IEA based on TNFRSF10A (Hsa)
- Tnfrsf11b: marker via orthology, IEA based on TNFRSF11B (Hsa)
- Tnfrsf1a: marker via orthology, IEA based on TNFRSF1A (Hsa)
- Tnfrsf1b: marker via orthology, IEA based on TNFRSF1B (Hsa)
- Tnfsf10: marker via orthology, IEA based on TNFSF10 (Hsa)
- Top2a: marker via orthology, IEA based on TOP2A (Hsa)
- Tp53: marker, IEP PMID:17901943
- Trem1: marker via orthology, IEA based on TREM1 (Hsa) | marker, IEP PMID:29331667; IEP PMID:30478987
- Trip10: implicated, IDA PMID:26097534
- Trpa1: implicated via orthology, IEA based on TRPA1 (Hsa)
- Trpc1: marker, IEP PMID:18184923
- Trpc6: implicated, IDA PMID:23535151; IDA PMID:22673147; IAGP PMID:29923767; 1 more
- Try10: marker via orthology, IEA based on PRSS1 (Hsa), PRSS2 (Hsa)
- Try5: marker via orthology, IEA based on PRSS1 (Hsa), PRSS2 (Hsa)
- Uba52: marker via orthology, IEA based on UBA52 (Hsa)
- Ucp1: implicated via orthology, IEA based on UCP1 (Hsa)
- Umod (uromodulin): implicated via orthology, IEA based on Umod (Mmu)
- Uts2: marker via orthology, IEA based on UTS2 (Hsa) | marker, IEP PMID:18796544
- Uts2r: marker via orthology, IEA based on UTS2R (Hsa) | marker, IEP PMID:18796544
- Vangl2: marker via orthology, IEA based on VANGL2 (Hsa)
- Vcam1: marker, IEP PMID:23303408 | marker via orthology, IEA based on VCAM1 (Hsa)
- Vdr: marker, IEP PMID:37244046
- Vegfa: marker via orthology, IEA based on VEGFA (Hsa)
- Vhl: marker, IEP PMID:11880179
- Vps33b: implicated via orthology, IEA based on VPS33B (Hsa)
- Vtn: marker, IEP PMID:11728964
- Vwf: marker via orthology, IEA based on VWF (Hsa)
- Wnt4: implicated via orthology, IEA based on WNT4 (Hsa)
- Xdh: implicated, IDA PMID:22302365 | marker, IEP PMID:2253787; IEP PMID:26241473
- Xylt1: marker, IEP PMID:18095597 | implicated via orthology, IEA based on XYLT1 (Hsa)
- Zmym2: implicated via orthology, IEA based on ZMYM2 (Hsa)
